# Ppp1cb

Organism: Mus musculus
Source: miEAA, NPInter mature

microRNAs (34):
mmu-miR-467h, mmu-miR-410-3p, mmu-miR-194-5p, mmu-miR-380-3p, mmu-miR-876-3p, mmu-miR-466h-5p, mmu-miR-342-3p, mmu-miR-199b-3p, mmu-miR-3099-3p, mmu-miR-19a-3p, mmu-miR-494-3p, mmu-miR-29b-3p, mmu-miR-199a-3p, mmu-miR-340-3p, mmu-miR-323-3p, mmu-miR-126a-5p, mmu-miR-669b-5p, mmu-miR-770-3p, mmu-miR-669e-5p, mmu-miR-467e-3p, mmu-miR-693-3p, mmu-miR-653-5p, mmu-miR-29a-3p, mmu-miR-302b-3p, mmu-miR-30b-3p,
mmu-miR-3471, mmu-miR-302c-3p, mmu-miR-501-3p, mmu-miR-582-3p, mmu-miR-338-3p, mmu-miR-759, mmu-miR-1969, mmu-miR-29c-3p, mmu-miR-1193-3p
